Organism: Homo sapiens
Source: miEAA, miRPathDB GO Biological process mature

microRNAs (8):
hsa-miR-1-3p, hsa-miR-106b-5p, hsa-miR-145-5p, hsa-miR-146a-5p, hsa-miR-17-5p, hsa-miR-200c-3p, hsa-miR-34a-5p, hsa-miR-4254

microRNA set: defense response to virus
